POU4F1 (POU class 4 homeobox 1)
Homo sapiens, ChEA3 tissue library, cervix

Content: genes co-expressed with the factor in samples of this tissue

Co-expressed genes (300):
NKX2-4, LAMA3, KCNQ5, AJAP1, SH2D5, TGFA, SERPINB2, BMS1P13, NETO1, ZNF878, WNT9A, QRFPR, FGF5, ZNF732, AC097711.1, OR2W3, PRR18, SORCS3, PLEKHA3P1, RP11-1070B7.2, DCBLD2, EFNB2, GABRA5, RSPO4, FBXL21P,
RP11-402P6.12, HMGA2, C1orf116, BNC1, ZBED2, LRRC8C, RBM46, ADGRF4, PHYHIPL, GPAT2, PSMC1P9, AC008522.1, FST, MATN3, PSPC1P2, GPR180, PTBP3, RIPPLY2, DUX4L34, ELAVL2, NKX1-2, DEFB4B, LAMC2, ACTG1P11, ACTG1P2,
MRGPRX3, OVOL2, KDF1, INPP4B, STEAP1B, BNIP3P17, PTHLH, SERPINB5, STK24P1, RAB38, GJB2, CDH3, ITGA6, FLRT3, COL22A1, IGKV1OR-2, LHX1, BMAL2, ARB2BP, MYO1B, PDCL3P3, VEGFC, RPL7AP28, CTCFL, GYG1P3,
NEFHP1, MBOAT2, TBX18, EMB, PRNP, RGS20, MOB3B, ESX1, CYGB, LL0XNC01-221F2.2, ETS1, LAMB3, GALNT3, LHX6, FERMT1, HMGA1P1, F3, FAM3C2P, PCDHAC1, RPS26P4, ASIC2, CTSC, CDC50B, CTSV, PTPRZ1,
SLITRK6, GYG1P1, STEAP1, ISM2, AC087762.1, HAS2, BEX1, INSYN2B, RP11-478C6.5, KRT19P1, CNN2P4, CGB8, WIF1, NRCAM, KHSRPP1, BEX2, EVA1A, CXCL1, COL17A1, HNRNPA1P8, SDC4, AC007919.18, CST6, KRT6A, RPSAP52,
PPIAP9, NIPAL1, MYH16, RP11-83M16.3, ANKRD20A10P, EMP1, GSTP1, PAQR9, PALM2AKAP2, MRPL30P1, HSPE1P3, S100A14, HNRNPA1P33, ARRDC4, RP11-163O19.8, CTC-454I21.3, RP11-478C6.6, MAB21L1, PPP1R14C, XIRP2, ARHGAP29, THBS1, CDS1, SOX9, TFPI2,
ZNF542P, PCNPP3, B3GNT5, AC079776.4, ARL4C, TMEM125, TRNP1, CDHR1, STK24, RMI1, ALCAM, OSTF1P1, HTR7, SLFN13, NAA50, PTPN20CP, ZNF518B, FDX1P1, PTPN1, FLRT2, APCDD1L, KRT79, SERPINB7, SDR42E1, FHOD3,
BMS1P15, HTR1B, PAK2, ACTBL2, CPNE4, BCRP4, XDH, RBM11, RP11-295P22.2, ABC13-47656900H15.1, NHLRC1, LPAR3, CAMK2N1, LCE3E, ALDH1A3, CYCSP39, RP4-742C19.12, FGFBP1, MMP1, P2RY2, FAM110C, MAGEE1, CDH1, ARF6, MCC,
MTSS1, VSTM2L, CLDN1, ANXA2, PCDHGC5, MAP3K9, OXGR1, PNLIPRP3, C14orf39, TMCC3, AC004556.1, NET1, FAM3C, TP63, ALOXE3, RP11-420K14.3, ARL6, AC005336.4, HNRNPA1P26, IL36G, UAP1, FOXD1, GJB3, KLRG2, CXorf49,
CXorf49B, TMA16P1, CCND1, CLDN7, SPCS3, DCK, VAPB, LNX2, EEF1A1P1, IRF6, CYP2J2, JAG1, YWHAZ, KRTAP4-8, CD2AP, TNFRSF6B, EPCAM, MDFI, ELOVL4, RPL36AP15, PPARD, PLXNA2, PLPPR5, PMEPA1, RP11-1365D11.1,
CNN2P1, RP11-1378G18.1, GINS1, ATP13A3, RP11-193H5.2, C18orf54, CNTNAP3P2, PI4K2B, UBE2K, BNIP3P4, CALM2P4, TMEM171, RP11-665C16.9, STK39, ZNF658B, PCDHB6, BLCAP, GOLT1A, ERVMER34-1, CAP1, EPHB2, IGF2BP2, ADAMTS6, GS1-184P14.2, HSD17B3,
ITCH, ELK3, SSR3, GNPNAT1, SUPT16HP1, SNRPFP1, CDC42, ARSJ, AFAP1L2, MIX23P1, SOX15, MAJIN, DSG2, CGB7, SLC2A9, ITGB6, B3GALNT1, CYP24A1, ARHGEF35, PCDHA11, CYP26C1, RPL41P2, EEF1A1P27, B4GALT5, AD000091.3
